proximal urethral meatus of female
Mus musculus, Alliance of Genome Resources curated wild-type expression

The proximal urethral meatus of female (prox ur me) (syn: proximal urethral opening of female, urethral duct of female) (TS:21-TS:24) is the proximal opening in the epithelium of female phallic urethra (TS:21 to TS:24).  In females, it becomes the proximal urethral meatus of clitoral urethra, part of the epithelium of clitoral urethra from TS:25 to TS:28, and is present to P7. By P8, the proximal urethral meatus is closed in females and the urethra opens at the urethral meatus.

Identifier: EMAPA:31531
Parent terms: is a proximal urethral meatus; part of epithelium of phallic urethra of female
Aspect: anatomical structure

Genes expressed here (10):
- Krt15 (keratin 15): (TS21, RNA in situ)
- Ptgfr (prostaglandin F receptor): (TS21, RNA in situ)
- Meis1 (Meis homeobox 1): (TS23, RNA in situ)
- Nfib (nuclear factor I/B): (TS23, RNA in situ)
- Gucy1a1 (guanylate cyclase 1, soluble, alpha 1): (TS21, RNA in situ)
- Atp1b1 (ATPase, Na+/K+ transporting, beta 1 polypeptide): (TS23, RNA in situ)
- Krt6a (keratin 6A): (TS21, RNA in situ)
- Ttr (transthyretin): (TS21, RNA in situ)
- Tle4 (transducin-like enhancer of split 4): (TS21, RNA in situ)
- Kcnk1 (potassium channel, subfamily K, member 1): (TS23, RNA in situ)
